Organism: Homo sapiens
Source: DisGeNET, curated associations
Class: Disease or Syndrome

Associated genes (4):
- MYO7A (myosin VIIA): score 0.50; CTD; 1 papers
- PCDH15 (protocadherin related 15): score 0.48; CTD; 1 papers
- HARS1 (histidyl-tRNA synthetase 1): score 0.32; GENOMICS_ENGLAND; 0 papers
- PLD4 (phospholipase D family member 4): score 0.30; GENOMICS_ENGLAND; 1 papers

Disease: Usher Syndrome
UMLS: C0271097
